Transcription factor: FOXD4L4 (forkhead box D4 like 4)
Species: Homo sapiens
Database: ChEA3 tissue library, cervix
Content: genes co-expressed with the factor in samples of this tissue

Co-expressed genes (300):
GRAMD4 CNNM1 SULT4A1 PA2G4P3 FOXD4L3 ALPP ASXL1 NAP1L4 RDH10 TSNARE1 CDK12 SDHAP3 VN2R10P SPTBN1 RHBDD3 SDHAP2 C4A ZZEF1 HERC2 MTUS1 KCNK5 ACCS FOXD4L1 C4B RP11-307P22.1
DYNC1H1 DERL1 AC093838.4 DERL3 DDX31 TRIO SPTAN1 KRT8P39 NUP98 ACACA SLC43A2 LRRC37A4P HNRNPA1P50 BMP2 CRIM1 SARM1 ATP2A2 HUWE1 UBR4 CACYBPP1 ZXDC NTN1 CH17-431G21.1 PHB1P6 CACNB1
FGFR2 MACF1 VCL PTGS1 SLC41A3 BBS5 SMPD4 MARCHF6 SPTBN2 SCAF8 SMG9 OR7E100P KRT18P15 POM121L14P VPS13D ZNF324 KIF7 RP11-280O24.3 TAF2 GNL3L HEG1 MYO19 TUBGCP5 LSG1 RP11-139E19.2
EEF1A1P25 FBN2 LRRC14B CT45A5 CHRD HERC2P9 CHD6 KIAA1671 ZNF446 NEUROG2 CEMIP2 POLR3A MACROH2A1 WNT1 SH3GLB2 HMGCS1 KRABD3 TANC1 IGF2R CT45A1 PLEC MDN1 AP004290.1 UBE4B CLIP1
SMG1P3 PDCD11 EIF4A1P8 RP11-508N12.3 DDX24 DSP TEP1 HM13 RP11-592P9.3 TVP23CP1 MED17 C1QBPP2 ICE1 GAPDHP51 GAD1 INSR SLC35F6 UTP20 RP3-363L9.1 TPST2P1 DACT2 LDLR GSTO3P INO80 AHCTF1
SMG1P4 HERC2P3 TACC2 OBSL1 MTHFR AHNAK RYKP1 CARS1 USP43 NAPSA SEC16A RP11-1023L17.2 MICAL3 ZNF195 MGA SYNE2 ABCA3 COL27A1 MPP3 SMG1 ARHGEF28 STYXL2 KDM6A CRACDL SLF2
TENT4A DGCR6 PXDN CTD-2270N23.1 WNT10B TOP3A VPS13C TMA16P2 RCC2P4 MTOR CEP85 CDAN1 DLG5 AL589743.1 MAOB PTPRG TYRO3P YRDCP1 CC2D1B CTPS1 KRT8P9 SNTB1 DRG2 SPG11 ACTG1P14
RIF1 PRMT1P1 SPIN3 HECTD1 AC005042.2 IQGAP1 ZFYVE27 SQLE SLC9A8 CELSR1 HERC1 DIDO1 NPAP1P3 NF1 EXOSC2 IGF1R KRT8P31 SRSF10 MTARC1 AP004289.2 GGT1 NDUFAF5 RP11-700F16.2 SCAND3P1 YARS2
ANGPTL7 SYNRG CABIN1 DUTP2 ZNF335 EPPK1 IP6K3 FBXO46 RP11-472I20.6 DGCR8 THSD4 RBM22P4 CPLANE1 KANSL2 HECTD4 POLR1A GPR135 KLC1 PTDSS2 ATAD3B MTHFD1L RP5-979D14.1 CHD8 NCR3LG1 POLR3H
RP11-506H20.2 TRIM27 EGLN3P1 NOP56 TXNRD2 CEP192 RPL19P14 ANO2 BMP5 RIPOR3 ASPM TNPO1P1 RP11-974F13.5 DGCR2 FAN1 KRT8P50 PPP1R1AP1 RP3-339A18.3 NBEAL1 SRD5A1 TRRAP PGAM1P11 DNAJC10 USP9X AC009014.3
ATG2B TRMU FHDC1 RP11-98J23.1 TBC1D31 SLC46A1 RP11-452G18.1 PI4KA RP11-39E3.4 PHKG1P2 WASH6P ME3 RP11-497H16.5 SLFNL1 CARD10 ARHGEF17 AOPEP RP11-56B16.1 NCCRP1 PRDX2P1 SEC13P1 EEF1A1P3 RP11-483M24.2 SETX ADCY3
SRSF6 TMEM181 PIK3R4 RP11-823P9.3 UBR1 TFRC RP11-75A9.3 DHCR7 PILRB AKR7A2P1 AP000563.2 GAPDHP61 AC243945.1 POU5F1P4 HS6ST2 CETP PDSS1P1 MYH9 GEN1 RAF1 SMG1P2 NADSYN1 AL121578.5 RPL7AP4 MTRR
